GNAI2 (Homo sapiens): relations recorded in curated interaction databases

GNAI2 interacts with AARS1 (HPRD) [PMID 16263121]; ABCB6 (IntAct/BioGRID) [PMID 26186194, 28514442, 33961781]; ACE2 (BioGRID) [PMID 34709727]; ACSL3 (BioGRID) [PMID 33961781]; ACTB (IntAct/BioGRID) [PMID 15047060, 26496610]; ACTG1 (HPRD) [PMID 16263121]; ACTN1 (HPRD) [PMID 16263121]; ADCK1 (IntAct/BioGRID) [PMID 26186194, 28514442]; ADCY1 (HPRD) [PMID 2121366]; ADIPOR1 (IntAct/BioGRID) [PMID 26186194, 28514442, 33961781]; ADORA1 (BioGRID/HPRD) [PMID 11369591]; ADRA2A (BioGRID/HPRD) [PMID 7887906, 15782186]; ADRA2B (HPRD) [PMID 2169434]; ADRB2 (BioGRID) [PMID 15782186]; AGTR2 (HPRD) [PMID 8663053]; AHCY (IntAct) [PMID 28877994]; ALDH3B1 (BioGRID) [PMID 33961781]; ALDOA (HPRD) [PMID 16263121]; ANLN (BioGRID) [PMID 31586073]; ANXA1 (IntAct) [PMID 15047060]; ANXA2 (IntAct) [PMID 15047060]; ANXA6 (IntAct) [PMID 15047060]; APEX1 (BioGRID) [PMID 28986522]; ARL8A (IntAct/BioGRID) [PMID 26186194, 28514442]; ARNT (BioGRID) [PMID 27684187].
GNAI2 interacts with ATP4A (BioGRID) [PMID 17255364]; ATP5F1A (IntAct) [PMID 15047060]; BCKDK (IntAct/BioGRID) [PMID 32707033]; BMI1 (IntAct) [PMID 34316702]; BMPR1A (BioGRID) [PMID 27684187]; BRAF (BioGRID) [PMID 27034005]; BRAT1 (BioGRID) [PMID 26186194]; BSG (BioGRID) [PMID 34709727]; BTF3 (BioGRID) [PMID 33644029]; C5AR1 (IntAct/BioGRID/HPRD) [PMID 7962171, 25241761]; CAPZA2 (IntAct/BioGRID) [PMID 26496610]; CAV1 (HPRD) [PMID 8621645]; CBL (BioGRID) [PMID 33512474]; CBX1 (IntAct/BioGRID) [PMID 20360068]; CCDC8 (BioGRID) [PMID 24711643]; CCDC88A (IntAct/BioGRID) [PMID 26186194, 28514442]; CCNF (BioGRID) [PMID 33729478]; CCR5 (HPRD) [PMID 15251452]; CD177 (IntAct) [PMID 21193407]; CD247 (IntAct) [PMID 24502978]; CD4 (IntAct/BioGRID) [PMID 15047060]; CD81 (IntAct/BioGRID) [PMID 30024968, 32900848]; CEP63 (IntAct) [PMID 35709258]; CFTR (IntAct/BioGRID) [PMID 17110338, 26618866, 29924966, 36012204]; CHMP4B (BioGRID) [PMID 31586073].
GNAI2 interacts with CHRM1 (HPRD) [PMID 8190105]; CHRM4 (IntAct) [PMID 29925945]; CLPP (BioGRID) [PMID 32628020]; CNR1 (BioGRID/HPRD) [PMID 11168387]; CORO1C (BioGRID) [PMID 22939629]; CRHR1 (IntAct) [PMID 22247544]; CRYAA (BioGRID) [PMID 24453475]; CRYL1 (BioGRID) [PMID 27684187]; CTBP1 (IntAct) [PMID 31041561]; CTTN (IntAct) [PMID 28877994]; CXCL8 (HPRD) [PMID 8662698]; CXCR1 (BIND/BioGRID/HPRD) [PMID 8662698, 8903513]; CXCR2 (HPRD) [PMID 8662698]; CXCR5 (IntAct/BioGRID) [PMID 15251452, 23773523, 25241761]; CYB5R3 (BioGRID) [PMID 31536960]; CYSTM1 (BioGRID) [PMID 22939629]; DCPS (BioGRID) [PMID 29478914]; DDX39B (BioGRID) [PMID 27684187]; DDX3X (IntAct) [PMID 15047060]; DDX5 (IntAct) [PMID 15047060]; DHRS2 (IntAct) [PMID 15047060]; DHX30 (BioGRID) [PMID 22939629]; DOT1L (BioGRID) [PMID 35850772]; DRD2 (HPRD) [PMID 10978845]; DUSP22 (BioGRID) [PMID 27432908].
GNAI2 interacts with DUSP4 (IntAct/BioGRID) [PMID 31980649]; DUSP6 (BioGRID) [PMID 28675297]; DUSP9 (BioGRID) [PMID 28675297]; EBP (IntAct/BioGRID) [PMID 28514442]; ECPAS (BioGRID) [PMID 26186194]; ECT2 (BioGRID) [PMID 31586073]; EDNRA (HPRD) [PMID 7882989]; EEF1B2 (IntAct) [PMID 15047060]; EEF2 (HPRD) [PMID 16263121]; EGFR (HPRD) [PMID 11286993]; EIF3B (IntAct) [PMID 15047060]; EIF3C (IntAct) [PMID 15047060]; EIF3D (IntAct) [PMID 15047060]; EIF3E (IntAct) [PMID 15047060]; EIF3H (HPRD) [PMID 16263121]; EIF3I (IntAct) [PMID 15047060]; EIF3K (IntAct) [PMID 15047060]; EIF3M (IntAct/HPRD) [PMID 15047060, 16263121]; EIF4A2 (IntAct) [PMID 15047060]; ENO1 (IntAct) [PMID 15047060]; ERGIC1 (BioGRID) [PMID 22939629]; ESR1 (BioGRID) [PMID 22230296]; ESR2 (BioGRID) [PMID 29509190]; EYA1 (HPRD) [PMID 11950062]; EYA2 (BioGRID/HPRD) [PMID 10906137].
GNAI2 interacts with EYA4 (BioGRID) [PMID 28675297]; EZH2 (BioGRID) [PMID 36517590]; F2R (BioGRID/HPRD) [PMID 8982657, 10644723]; FANCD2 (BioGRID) [PMID 31180492]; FARSB (IntAct) [PMID 15047060]; FASN (HPRD) [PMID 16263121]; FLNA (HPRD) [PMID 16263121]; FPR1 (HPRD) [PMID 8663057]; FURIN (BioGRID) [PMID 34709727]; GAPDH (IntAct/HPRD) [PMID 15047060, 16263121]; GCLM (BioGRID) [PMID 22863883]; GDI1 (BioGRID) [PMID 22863883]; GLDC (BioGRID) [PMID 34244482]; GNA11 (HPRD) [PMID 8552586]; GNA12 (HPRD) [PMID 8552586]; GNA13 (HPRD) [PMID 8552586]; GNAI1 (BioGRID/HPRD) [PMID 8552586, 22939629]; GNAI3 (IntAct/BioGRID/HPRD) [PMID 8552586, 22939629, 26186194, 28514442, 33961781]; GNAO1 (IntAct/BioGRID/HPRD) [PMID 8552586, 26186194, 28514442, 33961781]; GNAQ (HPRD) [PMID 8552586]; GNAS (HPRD) [PMID 8552586]; GNB1 (IntAct/BioGRID) [PMID 16371464, 16782902, 19369209, 22939629, 29925945, 33961781]; GNB2 (BioGRID) [PMID 16371464, 33961781]; GNB3 (IntAct/BioGRID) [PMID 26186194, 28514442, 33961781]; GNB4 (IntAct/BioGRID) [PMID 16371464, 26186194, 28514442, 33961781].
GNAI2 interacts with GNG10 (IntAct/BioGRID) [PMID 26186194, 28514442, 33961781]; GNG2 (IntAct/BioGRID) [PMID 28219978, 29925945]; GNG3 (IntAct/BioGRID) [PMID 28514442, 33961781]; GNG4 (IntAct/BioGRID) [PMID 26186194, 28514442, 33961781]; GNG5 (IntAct/BioGRID) [PMID 26186194, 28514442, 33961781]; GNG7 (IntAct/BioGRID) [PMID 26186194, 28514442, 33961781]; GNG8 (BioGRID) [PMID 33961781]; GPSM2 (DIP/BioGRID/HPRD) [PMID 7589456, 8973305, 12748287]; GPSM3 (IntAct/BioGRID) [PMID 25416956]; H2BC10 (IntAct) [PMID 15047060]; H2BC4 (IntAct) [PMID 15047060]; H2BC6 (IntAct) [PMID 15047060]; H2BC7 (IntAct) [PMID 15047060]; H2BC8 (IntAct) [PMID 15047060]; HADHB (BioGRID) [PMID 31536960]; HASPIN (IntAct/BioGRID) [PMID 32707033]; HDAC6 (BioGRID) [PMID 35676659]; HK1 (BioGRID) [PMID 31536960]; HNRNPA1 (IntAct) [PMID 15047060]; HNRNPA2B1 (IntAct) [PMID 15047060]; HNRNPD (IntAct) [PMID 15047060]; HNRNPH1 (IntAct/BioGRID) [PMID 15047060, 26760575]; HSP90AA1 (IntAct/BioGRID) [PMID 15047060, 16263121]; HSP90AB1 (IntAct/BioGRID/HPRD) [PMID 15047060, 16263121, 25241761]; HSPA1A (BioGRID/HPRD) [PMID 16263121, 32687490].
GNAI2 interacts with HSPA1B (BioGRID/HPRD) [PMID 16263121, 32687490]; HSPA5 (BioGRID) [PMID 36042349]; HSPA7 (BioGRID) [PMID 32687490]; HSPA8 (IntAct/BioGRID) [PMID 15047060, 32687490]; HSPD1 (IntAct) [PMID 15047060]; HSPH1 (HPRD) [PMID 16263121]; HULC (BioGRID) [PMID 32572027]; IARS2 (HPRD) [PMID 16263121]; IGF1R (HPRD) [PMID 11120746]; IQGAP2 (BioGRID) [PMID 26186194, 33961781]; ITCH (BioGRID) [PMID 23071112]; KDELR2 (BioGRID) [PMID 33961781]; KIAA1549 (BioGRID) [PMID 27034005]; KIF14 (BioGRID) [PMID 31586073]; KIF20A (BioGRID) [PMID 31586073]; KIF23 (BioGRID) [PMID 31586073]; KPNB1 (IntAct) [PMID 15047060]; KRAS (BioGRID) [PMID 27684187, 34079125]; KRT31 (IntAct/BioGRID) [PMID 25416956]; KRT40 (IntAct/BioGRID) [PMID 25416956]; KRTAP10-8 (IntAct/BioGRID) [PMID 25416956]; L1TD1 (IntAct) [PMID 25702638]; LARS1 (BioGRID) [PMID 27684187]; LCK (IntAct) [PMID 15047060]; LDHA (HPRD) [PMID 16263121].
GNAI2 interacts with LHB (HPRD) [PMID 8663226]; LHCGR (HPRD) [PMID 10493819]; LMBRD2 (IntAct/BioGRID) [PMID 26186194, 28514442, 33961781]; LMNB1 (IntAct/BioGRID) [PMID 28514442]; LPAR3 (HPRD) [PMID 10727522]; LRPPRC (IntAct) [PMID 15047060]; LRRK2 (IntAct/BioGRID) [PMID 20876399, 31046837]; LTB4R (BioGRID) [PMID 17139258]; MAP1LC3B (BioGRID) [PMID 33545068]; MAP3K3 (IntAct) [PMID 14743216]; MAPRE1 (IntAct/BioGRID) [PMID 26496610]; MAPT (IntAct) [PMID 35063084]; MAU2 (BioGRID) [PMID 31010829]; MCU (IntAct/BioGRID) [PMID 26186194, 28514442, 33961781]; MCUB (IntAct/BioGRID) [PMID 26186194, 28514442, 33961781]; MDFI (IntAct/BioGRID/HPRD) [PMID 16189514, 25416956]; MDH1 (HPRD) [PMID 16263121]; MED9 (BioGRID) [PMID 27684187]; METTL14 (BioGRID) [PMID 36597993]; MFSD4B (IntAct/BioGRID) [PMID 26186194, 28514442, 33961781]; MICALL2 (BioGRID) [PMID 36307841]; MME (IntAct) [PMID 15047060]; MMGT1 (BioGRID) [PMID 27342126]; MRGPRX1 (BioGRID) [PMID 15782186]; MTCH2 (BioGRID) [PMID 26344197].
GNAI2 interacts with MTHFD1 (HPRD) [PMID 16263121]; MTMR7 (BioGRID) [PMID 28675297]; MTNR1A (IntAct/BioGRID/HPRD) [PMID 10598579, 17215244, 26514267]; MTNR1B (IntAct/BioGRID/HPRD) [PMID 17215244, 26514267]; MYC (BioGRID) [PMID 29467282, 35013218]; MYCN (BioGRID) [PMID 35013218]; MYG1 (HPRD) [PMID 16263121]; MYH10 (BioGRID) [PMID 22939629]; MYH9 (IntAct/BioGRID/HPRD) [PMID 16263121, 26496610]; MYL12A (IntAct) [PMID 15047060]; MYL6 (IntAct) [PMID 15047060]; NAGK (BioGRID) [PMID 22863883]; NANS (HPRD) [PMID 16263121]; NAPA (IntAct) [PMID 28877994]; NAPG (IntAct) [PMID 28877994]; NCF1 (IntAct) [PMID 16782902]; NCF2 (IntAct/BioGRID) [PMID 16782902]; NCL (IntAct) [PMID 15047060]; NGB (HPRD) [PMID 12860983]; NHLRC2 (BioGRID) [PMID 30397336]; NLRX1 (BioGRID) [PMID 26186194]; NMRAL1 (BioGRID) [PMID 31796584]; NOTCH2NLA (IntAct/BioGRID) [PMID 25416956]; NPC1 (BioGRID) [PMID 33144569]; NPM1 (IntAct/BioGRID) [PMID 15047060, 21988832].
GNAI2 interacts with NR2C2 (BioGRID) [PMID 30463901]; NRP1 (BioGRID) [PMID 34709727]; NUCB1 (BioGRID/HPRD) [PMID 9647645]; NUMA1 (HPRD) [PMID 16263121]; NUPR1 (BioGRID) [PMID 32780723]; OCRL (IntAct) [PMID 25107275]; OPRD1 (BioGRID/HPRD) [PMID 1671672, 28388416]; OPRM1 (HPRD) [PMID 12068084]; OPTN (BioGRID) [PMID 33545068]; P2RY12 (HPRD) [PMID 8554519]; PAK5 (IntAct/BioGRID) [PMID 32707033]; PAN2 (BioGRID) [PMID 23398456]; PCP2 (IntAct/BioGRID) [PMID 32296183]; PDLIM7 (IntAct/BioGRID) [PMID 26496610]; PGK1 (HPRD) [PMID 16263121]; PHB1 (IntAct) [PMID 15047060]; PHGDH (IntAct) [PMID 28877994]; PIM3 (IntAct/BioGRID) [PMID 32707033]; PKM (HPRD) [PMID 16263121]; PLEC (BioGRID) [PMID 22939629]; PLEKHA4 (BioGRID) [PMID 31091453]; PLEKHA7 (IntAct) [PMID 28877994]; PLK4 (BioGRID) [PMID 27872092]; PLSCR1 (IntAct/BioGRID/HPRD) [PMID 16189514]; PMAIP1 (BioGRID) [PMID 32913203].
GNAI2 interacts with POC5 (IntAct) [PMID 35709258]; PRC1 (BioGRID) [PMID 31586073]; PRKD1 (IntAct/BioGRID) [PMID 31980649]; PRKDC (HPRD) [PMID 16263121]; PRKN (BioGRID) [PMID 35256949, 35509820]; PSAT1 (HPRD) [PMID 16263121]; PSMB5 (HPRD) [PMID 16263121]; PTEN (BioGRID) [PMID 26561776]; PTPRU (HPRD) [PMID 16298104]; RAB2A (BioGRID) [PMID 34079125]; RAC1 (BioGRID) [PMID 31871319]; RACK1 (IntAct) [PMID 15047060]; RAD18 (BioGRID) [PMID 27377895]; RAN (IntAct) [PMID 15047060]; RARA (BioGRID) [PMID 21988832]; RASA3 (BioGRID) [PMID 18952607]; RASD1 (HPRD) [PMID 10471929]; RGS12 (BioGRID/HPRD) [PMID 11387333]; RGS13 (BioGRID) [PMID 12193720]; RGS14 (BioGRID/HPRD) [PMID 11387333]; RGS16 (BioGRID/HPRD) [PMID 9079700, 14634662]; RGS18 (BioGRID/HPRD) [PMID 11955952]; RGS19 (IntAct/BioGRID/HPRD) [PMID 8524874, 8986788]; RGS20 (IntAct/BioGRID) [PMID 25416956]; RGS3 (BioGRID) [PMID 12193720].
GNAI2 interacts with RGS4 (BioGRID/HPRD) [PMID 9660808]; RGS5 (BioGRID/HPRD) [PMID 9079700, 11253162]; RHOA (BioGRID) [PMID 31871319]; RHOB (BioGRID) [PMID 31871319]; RHOC (BioGRID) [PMID 31871319]; RHOJ (BioGRID) [PMID 31871319]; RHOU (BioGRID) [PMID 31871319]; RIC8A (IntAct/BioGRID/HPRD) [PMID 12509430, 26186194, 28514442, 33961781]; RIC8B (BioGRID) [PMID 26186194, 33961781]; RIGI (BioGRID) [PMID 32513696]; RINT1 (BioGRID) [PMID 26186194]; RND2 (BioGRID) [PMID 31871319]; RNF138 (BioGRID) [PMID 27684187]; RNF2 (BioGRID) [PMID 24457600]; RNF6 (BioGRID) [PMID 27684187]; RPL11 (IntAct) [PMID 15047060]; RPL18 (IntAct) [PMID 15047060]; RPL22 (IntAct) [PMID 15047060]; RPL5 (HPRD) [PMID 16263121]; RPL7 (IntAct/HPRD) [PMID 15047060, 16263121]; RPL7A (IntAct) [PMID 15047060]; RPLP0 (IntAct/HPRD) [PMID 15047060, 16263121]; RPLP1 (IntAct) [PMID 15047060]; RPN1 (IntAct) [PMID 28877994]; RPN2 (BioGRID) [PMID 36168628].
GNAI2 interacts with RPRD1B (IntAct) [PMID 28877994]; RPS10 (IntAct) [PMID 15047060]; RPS12 (IntAct) [PMID 15047060]; RPS13 (IntAct) [PMID 15047060]; RPS18 (IntAct) [PMID 15047060]; RPS19 (IntAct) [PMID 15047060]; RPS24 (IntAct) [PMID 15047060]; RPS3A (IntAct/HPRD) [PMID 15047060, 16263121]; RPS4X (IntAct/HPRD) [PMID 15047060, 16263121]; RPS6 (HPRD) [PMID 16263121]; RPS7 (IntAct) [PMID 15047060]; RPS8 (IntAct) [PMID 15047060]; RPS9 (IntAct) [PMID 15047060]; RPSA (IntAct/HPRD) [PMID 15047060, 16263121, 28877994]; RRBP1 (IntAct) [PMID 28877994]; RSPRY1 (IntAct) [PMID 28877994]; SAFB (IntAct) [PMID 28877994]; SCRN1 (BioGRID) [PMID 22863883]; SDC4 (IntAct) [PMID 28877994]; SEC13 (IntAct) [PMID 28877994]; SEC23A (IntAct) [PMID 28877994]; SEC23B (IntAct) [PMID 28877994]; SEC24C (IntAct) [PMID 28877994]; SEH1L (IntAct) [PMID 28877994]; SEMA7A (IntAct) [PMID 28877994].
GNAI2 interacts with SEPHS1 (IntAct) [PMID 28877994]; SEPTIN2 (IntAct) [PMID 28877994]; SEPTIN7 (IntAct) [PMID 28877994]; SERF2 (HPRD) [PMID 16263121]; SERPINH1 (IntAct) [PMID 28877994]; SET (IntAct) [PMID 28877994]; SETD1A (IntAct) [PMID 28877994]; SF1 (IntAct) [PMID 28877994]; SFPQ (IntAct) [PMID 28877994]; SGF29 (IntAct) [PMID 28877994]; SGTA (IntAct) [PMID 28877994]; SH3GL1 (IntAct) [PMID 28877994]; SH3KBP1 (IntAct) [PMID 28877994]; SHKBP1 (IntAct) [PMID 28877994]; SIPA1L3 (IntAct) [PMID 28877994]; SLBP (IntAct) [PMID 28877994]; SLC25A17 (BioGRID) [PMID 26186194]; SLC27A2 (BioGRID) [PMID 33961781]; SLC27A4 (BioGRID) [PMID 33961781]; SLC35B2 (BioGRID) [PMID 26186194]; SLC39A6 (BioGRID) [PMID 26186194]; SLC3A2 (BioGRID) [PMID 26344197]; SMN1 (IntAct) [PMID 28877994]; SMN2 (IntAct) [PMID 28877994]; SMTN (IntAct) [PMID 28877994].
GNAI2 interacts with SNRNP70 (IntAct) [PMID 28877994]; SNW1 (IntAct) [PMID 28877994]; SNX9 (IntAct) [PMID 28877994]; SORBS1 (IntAct) [PMID 28877994]; SORBS2 (IntAct) [PMID 28877994]; SOX2 (BioGRID) [PMID 21280222]; SPINT1 (IntAct) [PMID 28877994]; SPTAN1 (IntAct/HPRD) [PMID 16263121, 28877994]; SPTBN1 (IntAct) [PMID 28877994]; SQSTM1 (IntAct/BioGRID) [PMID 28877994, 30581152, 33545068]; SRC (IntAct) [PMID 28877994]; SRRM2 (IntAct) [PMID 28877994]; SRRT (IntAct) [PMID 28877994]; SRSF1 (BioGRID) [PMID 22939629]; SSR1 (IntAct) [PMID 28877994]; SSRP1 (IntAct) [PMID 15047060]; STK3 (IntAct/BioGRID) [PMID 32707033]; STOML2 (IntAct) [PMID 28877994]; STON2 (IntAct) [PMID 28877994]; SYNPO (IntAct/BioGRID) [PMID 26496610]; TBCK (IntAct/BioGRID) [PMID 32707033]; TBXA2R (BioGRID) [PMID 15782186]; TCP1 (HPRD) [PMID 16263121]; TFCP2 (BioGRID) [PMID 31501420]; TGOLN2 (BioGRID) [PMID 35696571].
GNAI2 interacts with TMPRSS2 (BioGRID) [PMID 34709727]; TNFAIP3 (BioGRID) [PMID 34839354]; TNPO1 (IntAct) [PMID 15047060]; TOLLIP (BioGRID) [PMID 33545068]; TOMM22 (BioGRID) [PMID 31536960]; TOMM6 (BioGRID) [PMID 31536960]; TOP3B (BioGRID) [PMID 34709727]; TPM3 (HPRD) [PMID 16263121]; TRIM67 (BioGRID) [PMID 36215168]; TRIP6 (IntAct/BioGRID) [PMID 25416956]; TSHR (HPRD) [PMID 8552586, 9099903, 17891229]; TTC1 (BioGRID/HPRD) [PMID 12748287]; TUBA1A (IntAct) [PMID 15047060]; TUBA4A (IntAct/HPRD) [PMID 16169070]; TUBB (IntAct) [PMID 15047060]; U2AF2 (BioGRID) [PMID 26641092]; UBA1 (HPRD) [PMID 16263121]; UBB (IntAct) [PMID 15047060]; USP11 (BioGRID) [PMID 36490346]; VAC14 (BioGRID) [PMID 26186194]; VDAC1 (IntAct) [PMID 15047060]; VDAC2 (IntAct) [PMID 15047060]; VDAC3 (IntAct) [PMID 15047060]; VIM (IntAct) [PMID 15047060]; VIRMA (BioGRID) [PMID 29507755].
GNAI2 interacts with WDR5 (BioGRID) [PMID 33022573]; XPO1 (HPRD) [PMID 16263121]; YAP1 (BioGRID) [PMID 31501420]; YBX1 (IntAct) [PMID 15047060]; ZBTB18 (IntAct) [PMID 35800763]; ZDHHC5 (IntAct) [PMID 31402609]; ZRANB1 (BioGRID) [PMID 35944360].
GNAI2 is in a complex with CXCR4 (CORUM) [PMID 16172123]; GNB1 (CORUM) [PMID 16172123]; IGF1R (CORUM) [PMID 16172123].